Structure: trochanter
Species: Drosophila melanogaster
Database: Alliance of Genome Resources curated wild-type expression
Description: Small, second most proximal segment of the adult leg. It is located between the coxa and femur.
Identifier: FBbt:00004643
Parent terms: is a segment of leg
Child terms with annotated genes: prothoracic trochanter (2); hair plate of trochanter (1)

Genes expressed here (2):
- Dll (Distal-less): (adult stage, in situ reporter) PMID:9303541
- fru (fruitless): (adult stage, in situ reporter) PMID:15211467

Further genes annotated to more specific terms (2):
- smid (smallminded)
- fkh (fork head)
